Organism: Arabidopsis thaliana
Source: Gene Ontology annotations
Aspect: biological process
Evidence codes: IBA biological aspect of ancestor

Genes annotated directly (1):
- GR1: involved in, IBA

GO term: DNA double-strand break processing involved in repair via single-strand annealing
The 5' to 3' exonucleolytic resection of the DNA at the site of the break to form a 3' single-strand DNA overhang that results in the repair of a double strand break via single-strand annealing.
Identifier: GO:0010792
Parent terms: is a DNA double-strand break processing; part of double-strand break repair via single-strand annealing
